Organism: Homo sapiens
Source: Harmonizome dataset GAD Gene-Disease Associations
Set type: disease
Association: gene-disease associations curated from genetic association studies
Measurement: genetic association by data aggregation from genome-wide association and other genetic association studies

Genes (9):
AIRE, GSTM1, HLA-A, HLA-B, HLA-C, HLA-DQA1, HLA-DQB1, HLA-DRB1, PTPRC

Set: hepatitis, autoimmune
